Organism: Homo sapiens
Source: miEAA, GO Annotations indirect mature

microRNAs (53):
- hsa-let-7e-5p
- hsa-miR-124-3p
- hsa-miR-1247-3p
- hsa-miR-1277-5p
- hsa-miR-1305
- hsa-miR-149-5p
- hsa-miR-155-5p
- hsa-miR-183-5p
- hsa-miR-18b-3p
- hsa-miR-190a-3p
- hsa-miR-20a-3p
- hsa-miR-218-5p
- hsa-miR-3157-3p
- hsa-miR-3192-5p
- hsa-miR-335-5p
- hsa-miR-3606-3p
- hsa-miR-3689d
- hsa-miR-369-3p
- hsa-miR-370-3p
- hsa-miR-374a-5p
- hsa-miR-374b-5p
- hsa-miR-377-5p
- hsa-miR-3924
- hsa-miR-410-3p
- hsa-miR-423-5p
- hsa-miR-4422
- hsa-miR-451b
- hsa-miR-4708-3p
- hsa-miR-5011-5p
- hsa-miR-513a-3p
- hsa-miR-513c-3p
- hsa-miR-548ac
- hsa-miR-548bb-3p
- hsa-miR-548d-3p
- hsa-miR-548e-5p
- hsa-miR-548h-3p
- hsa-miR-548z
- hsa-miR-550b-3p
- hsa-miR-5580-3p
- hsa-miR-5689
- hsa-miR-5692b
- hsa-miR-5692c
- hsa-miR-6086
- hsa-miR-6134
- hsa-miR-627-3p
- hsa-miR-6799-5p
- hsa-miR-6851-5p
- hsa-miR-6880-5p
- hsa-miR-6893-3p
- hsa-miR-7847-3p
- hsa-miR-8075
- hsa-miR-877-5p
- hsa-miR-93-3p

microRNA set: CCR4-NOT complex binding (GO:1905762)
